membrane microdomain
Homo sapiens, Gene Ontology annotations

A membrane region with a lipid composition that is distinct from that of the membrane regions that surround it.

Identifier: GO:0098857
Parent terms: is a membrane
Child terms with annotated genes: membrane raft (301); caveola neck (1)
Aspect: cellular component
Evidence codes: IEA electronic annotation; ISS sequence or structural similarity; TAS traceable author statement

Genes annotated directly (3):
- BEST1 (bestrophin 1): located in, ISS; IEA
- LAMP2 (lysosome associated membrane protein 2): colocalizes with, TAS (existence overlaps chaperone-mediated autophagy) PMID:20176123
- PTPRC (protein tyrosine phosphatase receptor type C): located in, ISS (part of T cell); IEA

Further genes annotated to more specific terms (300):
ABCA1, ABCB4, ABCG2, ACE2, ADAM17, ADCY1, ADCY2, ADCY8, ADCYAP1R1, ADD2, ADGRG1, ADRA1A, ADRA1B, ADTRP, AHNAK, AKAP5, AKAP6, ANGPT1, ANXA13, ANXA2, APP, ARC, ARID3A, ARID3C, ASAH2,
ATP1A1, ATP1A2, ATP1A4, ATP1B1, ATP2B4, ATP5F1A, BAALC, BACE1, BCL10, BMPR1A, BMPR2, BST2, BTK, CALHM1, CAPN2, CARD11, CAV1, CAV2, CAV3, CAVIN1, CAVIN2, CAVIN3, CAVIN4, CBL, CBLB,
CBLC, CD14, CD177, CD19, CD1A, CD209, CD226, CD24, CD244, CD36, CD4, CD44, CD48, CD55, CD79A, CD8A, CDH1, CDH13, CDH15, CDH2, CHP1, CHRNA3, CHRNA7, CHRNB2, CLIP3,
CLN3, CLN6, CNR1, CORO1C, CR1, CRIPTO, CTNNA1, CTNNB1, CTSD, CXADR, DAG1, DLC1, DLG1, DLL1, DMD, DPP4, EEIG1, EFHD2, EFNA5, EFNB1, EGFR, EHD2, EMP2, ENO2, ENTPD1,
EPHB1, ERLIN1, ERLIN2, EZR, F2R, FAIM2, FAS, FASLG, FLOT1, FLOT2, FURIN, FXYD1, FYB2, FYN, GAB2, GASK1A, GDPD5, GHSR, GJA1, GLIPR1L1, GP2, GP6, GPC1, GPM6B, GPRC5B,
HAS2, HCK, HDAC6, HK1, HPSE, HSP90AA1, HTR2A, HYAL2, ICAM1, IKBKB, IL6ST, INPP5D, INSR, IRS1, ITGAL, ITGAM, ITGB1, ITGB2, ITLN1, JAK2, KCNA5, KCND2, KCNE1, KCNE3, KCNMA1,
KCNQ1, KDR, KIF18A, KIRREL1, LAMTOR1, LAT, LAT2, LCK, LCP2, LDHB, LIPE, LRP4, LRP6, LRP8, LRRK2, LY6K, LYN, LYPD4, LYPD6, MAG, MAL, MAL2, MALL, MAPK1, MAPK3,
MAPT, MLC1, MME, MS4A1, MS4A4A, MYADM, MYO1A, MYO1C, MYOF, NEU3, NFAM1, NOS1, NOS1AP, NOS3, NPC1, NPHS2, NTSR1, OLR1, ORAI1, P2RX1, PACSIN2, PAG1, PARK7, PDPN, PECAM1,
PGK1, PI4K2A, PIKFYVE, PLCG2, PLLP, PLPP1, PLPP2, PLPP3, PLSCR1, PLVAP, PODXL, POPDC1, PPP2CA, PPP2R1B, PPT1, PRKACA, PRKAR1A, PRKAR2A, PRNP, PROM2, PRTN3, PSEN1, PTCH1, PTGIS, RAB5A,
RANGRF, RAP2B, RECK, RFTN1, RGMB, RHOQ, RIT2, RTN4R, RTN4RL1, RTN4RL2, S100A10, S1PR1, SCARB1, SCN5A, SDCBP, SELE, SELPLG, SERPINH1, SGCA, SHH, SKAP1, SLC1A1, SLC1A2, SLC22A6, SLC2A1,
SLC2A4, SLC39A6, SLC6A3, SLC6A4, SLC9A1, SMO, SMPD2, SMURF2, SORBS1, SPRED1, SRC, STAC2, STIM1, STOM, STOML1, STOML2, STOML3, STX12, SULF1, SYNJ2, TAOK3, TEK, TEX101, TFPI, TGFBR1,
TGFBR2, THY1, TLR1, TLR2, TLR6, TNF, TNFRSF10A, TNFRSF11A, TNFRSF1A, TNFRSF1B, TNR, TPP1, TRABD2A, TRABD2B, TRAF2, TREM2, TRPC4, TRPM8, TUBB, UNC5A, UNC5B, VCL, VDAC1, VDAC2, ZAP70
